Organism: Homo sapiens
Source: ChEA3 tissue library, lung
Content: genes co-expressed with the factor in samples of this tissue

Co-expressed genes (300):
GOLGA8N, KLF8, CFLAR, PLIN5, EPB41L4A, GOLGA2P5, PEAK1, GSTM2, AGO3, INPP5B, CASP10, PLEKHM1P1, SZT2, ALPK1, ZNF37BP, CACNB4, CFAP221, STARD9, NPHP3, SLC27A1, N4BP2L2, ZNF621, FAM227A, ZBTB37, ZNF440,
CYP4V2, KCNJ15, XAF1, SEC14L6, FAM221A, ABCA9, INTU, ZNF280D, ESYT3, PGR, KANSL1L, CCDC30, TTLL3, ODF2L, ZNF83, ASPA, SPTLC3, LRP2BP, STK33, ZNF224, RPS6KA5, ZNF445, SCAI, AMY2B, RGS12,
CLN5, NEIL1, TOGARAM2, ACOT11, ABCC9, HEMK1, C8orf34, SPEF2, ZNF506, DMD, FAM153B, RIC3, PLEKHA1, ACACB, ZNF493, SPATA6L, FBXL20, DAPK2, CFAP69, LARGE1, SCD5, CYB5R5, B4GALNT2, ABCA6, NAIP,
ECHDC2, BCAS3, SGSM1, ZNF662, REV3L, ZNF793, KCNB1, FAM47E, COL28A1, ADAM32, TTC6, ARHGAP28, ZSCAN30, GOLGA6L9, APOL4, WTIP, NEGR1, SCART1, ZNF471, SYT15, NPIPB4, GABPB2, CAPS2, ACADSB, NIBAN3,
DRC8, MYLK3, TRIM22, CPAMD8, GOLGA8R, CTD-2554C21.2, ERVW-1, KCNC4, ZNF665, EFCAB6, ENOSF1, CCDC125, GK5, ZNF788P, RPAP2, ATXN3, ADAMTSL3, NOPCHAP1, FAM228B, RGMA, CHST6, CFAP54, CA5B, FBXO15, THUMPD1,
GHR, C4BPB, ARMCX4, SLC35A3, ZNF273, SLC35E3, CSPG4P12, C2orf92, ZNF844, RASGRP3, HERC2P9, PLEKHA5, GOLGA6L4, DDHD1, SFXN2, MAN1C1, EFHC1, RP11-307A17.2, CECR7, ZC3H11D, ZMYM6, SLC15A2, SFT2D2, FAM241A, RASEF,
DELEC1, FRK, BMPR1A, GANC, TCTN1, SGK3, ZNF670-ZNF695, MPV17L, ZMAT1, HYKK, MIPOL1, ANGEL2, MROH7, PREX2, RGR, KIAA1328, PDE6A, LIMD1, CCDC122, OPHN1, ZNF519, ZNF264, CIITA, CYP3A5, RP11-646I6.3,
AL023806.1, COLEC12, FRY, PRDM5, STARD8, ANKRD6, UNC80, HELB, SRGAP3, UBAP1L, SERPINA10, KPNA5, RP5-1000K24.2, IYD, TIGD1, NAALADL2, C15orf40, TMEM212, KRABD5, RP11-536C10.3, CHST12, TTC34, MCF2L2, USP54, CYP46A1,
RP11-9J18.1, FTO, DCDC1, BTBD19, EFCAB12, PDE4DIP, SHPRH, SULT1B1, ACSM2A, HLA-DQA1, UBN2, PARP15, FSIP2, ATP9B, PXMP4, PGM5P2, GADL1, KIAA2012, GFOD2, CA5A, PLXDC1, BBS5, CCDC171, PCDHA4, AK9,
RDH16, LRIG2, DNM1P51, ZNF562, PDZD2, ZNF713, MTRFR, ABCA10, RP11-47I22.4, OR2A9P, RP11-484L7.2, NOTCH4, ASB3, BAZ2B, TRIM73, HTN3, ZKSCAN3, STK3, TBC1D24, EFCAB3, CLN3, TMEM236, HLA-L, EYS, ABRAXAS1,
IGHVII-30-43, MYORG, HTN1, ZNF37A, ZNF383, ACOXL, ABCA8, TMC2, SECISBP2L, CCDC180, WDPCP, ZNF431, SKINT1L, FGF13, HYDIN2, TMT1A, TMEM45A, POTEC, SIK2, LDHAL6CP, ZFPM2, C2orf81, CYSLTR1, SPRYD4, LRRTM4,
ATP10B, BLOC1S6, RP1-76C18.1, GAB1, RRN3P1, RP11-153M7.3, FRRS1L, FYB2, TPH2, CATSPER2, SHC4, TCTN2, AP002962.1, EPPIN, BCO2, DIPK2B, PPIP5K2, CUBN, ZNF429, NUTM2D, DPY19L2P2, CCDC169, TMEM182, INO80C, TBC1D8B

Transcription factor: GTF2IRD2B (GTF2I repeat domain containing 2B)
